Organism: Homo sapiens
Source: Harmonizome dataset GO Cellular Component Annotations 2015
Set type: cellular component

Genes (7):
- PDRG1 (p53 and DNA damage regulated 1)
- PFDN1 (prefoldin subunit 1)
- PFDN2 (prefoldin subunit 2)
- PFDN4 (prefoldin subunit 4)
- PFDN5 (prefoldin subunit 5)
- PFDN6 (prefoldin subunit 6)
- VBP1 (VHL binding protein 1)

Gene list: prefoldin complex
A multisubunit chaperone that is capable of delivering unfolded proteins to cytosolic chaperonin, which it acts as a cofactor for. In humans, the complex is a heterohexamer of two PFD-alpha and four PFD-beta type subunits. In Saccharomyces cerevisiae, it also acts in the nucleus to regulate the rate of elongation by RNA polymerase II via a direct effect on histone dynamics. (Gene Ontology, GO_0016272)
Link: http://amigo.geneontology.org/amigo/term/GO:0016272
